Organism: Danio rerio
Source: Gene Ontology annotations
Aspect: biological process
Evidence codes: IGI genetic interaction; IMP mutant phenotype

Genes annotated directly (2):
- plcd4a (phospholipase C, delta 4a): acts upstream of or within, IGI with sec14l8 PMID:28463110
- sec14l8 (SEC14-like lipid binding 8): acts upstream of or within, IGI with plcd4a PMID:28463110; IMP PMID:28463110

GO term: positive regulation of epiboly involved in gastrulation with mouth forming second
Any process that activates or increases the frequency, rate or extent of epiboly involved in gastrulation with mouth forming second.
Identifier: GO:1904088
Synonyms: up regulation of epiboly involved in gastrulation with mouth forming second; up-regulation of epiboly involved in gastrulation with mouth forming second; upregulation of epiboly involved in gastrulation with mouth forming second
Parent terms: is a regulation of epiboly involved in gastrulation with mouth forming second; is a positive regulation of morphogenesis of an epithelium
Regulates: positively regulates epiboly involved in gastrulation with mouth forming second
